Organism: Rattus norvegicus
Source: Gene Ontology annotations
Aspect: biological process
Evidence codes: IEA electronic annotation; IMP mutant phenotype; ISO sequence orthology; ISS sequence or structural similarity

Genes annotated directly (4):
- Ctnnb1 (catenin beta 1): involved in, ISO
- Hmgcr (3-hydroxy-3-methylglutaryl-CoA reductase): involved in, IMP PMID:19388010
- Mef2c (myocyte enhancer factor 2C): involved in, ISS; ISO
- Wnt3a (Wnt family member 3A): involved in, IEA; ISO

Genes annotated directly: acts upstream of or within, ISO (4):
- Cdon (cell adhesion associated, oncogene regulated)
- Mir214 (microRNA 214)
- Prkaa1 (protein kinase AMP-activated catalytic subunit alpha 1)
- Shh (sonic hedgehog signaling molecule)

Further genes annotated to more specific terms (13):
- Actn3 (actinin alpha 3)
- Adrb2 (adrenoceptor beta 2)
- Bcl2 (BCL2, apoptosis regulator)
- Dll1 (delta like canonical Notch ligand 1)
- Igf2 (insulin-like growth factor 2)
- Lmod3 (leiomodin 3)
- Mtm1 (myotubularin 1)
- Myf5 (myogenic factor 5)
- Myf6 (myogenic factor 6)
- Myod1 (myogenic differentiation 1)
- Myog (myogenin)
- Rps6kb1 (ribosomal protein S6 kinase B1)
- Shox2 (SHOX homeobox 2)

GO term: positive regulation of skeletal muscle tissue development
Any process that activates, maintains or increases the rate of skeletal muscle tissue development.
Identifier: GO:0048643
Synonyms: up regulation of skeletal muscle development; up-regulation of skeletal muscle development; upregulation of skeletal muscle development
Parent terms: is a positive regulation of striated muscle tissue development; is a regulation of skeletal muscle tissue development
Regulates: positively regulates skeletal muscle tissue development
Child terms with annotated genes: positive regulation of skeletal muscle tissue growth (6); positive regulation of skeletal muscle fiber development (8)
